# positive regulation of amyloid-beta clearance

Organism: Sus scrofa
Source: Gene Ontology annotations
Aspect: biological process
Evidence codes: IEA electronic annotation; ISS sequence or structural similarity

Any process that activates or increases the frequency, rate or extent of amyloid-beta clearance.

Genes annotated directly (2):
- APOE (apolipoprotein E): involved in, IEA; ISS
- TREM2 (triggering receptor expressed on myeloid cells 2): involved in, IEA

Identifier: GO:1900223
Synonyms: positive regulation of beta-amyloid clearance; up regulation of beta-amyloid clearance; up-regulation of beta-amyloid clearance; upregulation of beta-amyloid clearance
Parent terms: is a positive regulation of multicellular organismal process; is a regulation of amyloid-beta clearance
Regulates: positively regulates amyloid-beta clearance
